Organism: Homo sapiens
Source: Enrichr library Virus-Host PPI P-HIPSTer 2020
Set type: human proteins that interact, or are predicted to interact, with a virus or viral protein
Resource: http://phipster.org/

Genes (40):
- APP (amyloid beta precursor protein)
- CDK2 (cyclin dependent kinase 2)
- PSMD4 (proteasome 26S subunit ubiquitin receptor, non-ATPase 4)
- TRIB3 (tribbles pseudokinase 3)
- YWHAH (tyrosine 3-monooxygenase/tryptophan 5-monooxygenase activation protein eta)
- SOD3 (superoxide dismutase 3)
- SMC3 (structural maintenance of chromosomes 3)
- YWHAE (tyrosine 3-monooxygenase/tryptophan 5-monooxygenase activation protein epsilon)
- B2M (beta-2-microglobulin)
- TP53 (tumor protein p53)
- FN1 (fibronectin 1)
- ELAVL1 (ELAV like RNA binding protein 1)
- CD8A (CD8 subunit alpha)
- GRB2 (growth factor receptor bound protein 2)
- LILRB2 (leukocyte immunoglobulin like receptor B2)
- SFN (stratifin)
- CCS (copper chaperone for superoxide dismutase)
- BAG3 (BAG cochaperone 3)
- YWHAQ (tyrosine 3-monooxygenase/tryptophan 5-monooxygenase activation protein theta)
- SOD1 (superoxide dismutase 1)
- VCAM1 (vascular cell adhesion molecule 1)
- YWHAZ (tyrosine 3-monooxygenase/tryptophan 5-monooxygenase activation protein zeta)
- EGFR (epidermal growth factor receptor)
- STAT3 (signal transducer and activator of transcription 3)
- ESR1 (estrogen receptor 1)
- SRC (SRC proto-oncogene, non-receptor tyrosine kinase)
- CUL3 (cullin 3)
- STAT1 (signal transducer and activator of transcription 1)
- YWHAB (tyrosine 3-monooxygenase/tryptophan 5-monooxygenase activation protein beta)
- SUMO2 (small ubiquitin like modifier 2)
- LILRB1 (leukocyte immunoglobulin like receptor B1)
- PFAS (phosphoribosylformylglycinamidine synthase)
- CUL1 (cullin 1)
- TBP (TATA-box binding protein)
- ITGA4 (integrin subunit alpha 4)
- GSK3B (glycogen synthase kinase 3 beta)
- YWHAG (tyrosine 3-monooxygenase/tryptophan 5-monooxygenase activation protein gamma)
- NPM1 (nucleophosmin 1)
- EP300 (EP300 lysine acetyltransferase)
- KIR3DS1 (killer cell immunoglobulin like receptor, three Ig domains and short cytoplasmic tail 1)

Set: Cowpox virus CPXV183 protein (gene: CPXV183 CDS)
